# EGFR (epidermal growth factor receptor)

Organism: Homo sapiens
Source: KEA3, NetworKIN library
Content: substrates predicted by NetworKIN

Predicted substrates (214):
RIN1, ERBB3, GNAI2, SH3GLB2, IPO7, SCAMP1, PRKCD, TFRC, PDGFD, PLD1, AGTR1, VAV3, IQSEC1, AGAP2, EIF3A, GRK2, ANXA1, VCAM1, EGF, PLD2, PXN, VAV1, SMURF1, EPS15, VCAN,
YY1, PROM1, ITGB4, SH3GL2, PIK3R3, PIK3C2A, CSK, FYN, PCNA, RIPK1, FGF10, PLCG2, NCAM1, SLC1A2, PAG1, CBLB, UBASH3B, KRIT1, HSPA5, STAT1, STAT5A, EEA1, PTK2B, SOS2, MAPK1,
CRKL, ESR2, LAMA2, CTNNA1, ERBB4, PIK3CG, SHC2, TJP1, CLTC, CTNNB1, INPPL1, SNX1, MAPK3, DOK2, PTEN, ZPR1, KRT19, DHX9, MTOR, RB1, LRIG1, SHC3, PIK3R2, IRF1, PTK6,
FAS, VAV2, IGF2, PIK3C2B, EPN1, RHOA, PIK3R1, ARHGEF7, SHC4, CD82, BLM, CCND1, PRKCA, RGS16, NGFR, PRMT5, BAD, GRB14, WASL, USP8, YES1, EPS8, NCOA3, SRC, PIK3CA,
JUN, EPHA2, ROS1, SLC9A1, ACTA1, PDGFRB, PIP5K1C, EPS15L1, IGF1R, NCK2, STAT3, PIK3CD, CLTA, BLK, ERBB2, YWHAZ, BCAR3, PIK3CB, GRAP2, GSN, PTPN1, CYP19A1, FHIT, CBL, DNM1,
SDC3, PDCD6IP, PITPNA, GAB2, ADAM17, CRK, VIM, CDKN1B, RASA1, STAM, LAMA4, LYN, EPN2, JAK2, DNAJA1, LPAR2, AR, PKIA, BCAR1, CAV1, KRT14, ESR1, EZR, TRPV1, MBP,
LAMC2, PTPRJ, TSG101, RAB7A, A2M, EML4, L1CAM, DNM2, YBX1, TRAF6, HGS, TERT, DSG2, PTGS2, CDC42, MAP2K1, STAM2, CLTCL1, AP2A2, LRRFIP1, FOS, AC107375.3, GRB2, RHOB, CTNND1,
IRS1, SCAMP3, EDNRA, PLSCR1, SH2D3A, BDNF, LRIG3, ANGPT2, SPRY1, TLR4, TNS4, CDH1, SH3GL1, CTTN, PRKD1, CBLC, CEACAM1, NCK1, LCK, ITGA1, CLDN2, ADAM9, JAK1, STAT5B, JUP,
TNS1, EPN3, GRB10, SOS1, ABI1, FGR, EPOR, ADAM12, ERRFI1, HSP90AA1, KRT5, SPRY2, BCL2, EGFR
